Organism: Sus scrofa
Source: Gene Ontology annotations
Aspect: biological process
Evidence codes: IBA biological aspect of ancestor; IEA electronic annotation; ISS sequence or structural similarity

Genes annotated directly (2):
- B4GALNT1 (beta-1,4-N-acetyl-galactosaminyltransferase 1): involved in, IBA; IEA
- B4GALT5 (beta-1,4-galactosyltransferase 5): involved in, ISS; IEA

Genes annotated directly: involved in, IEA (6):
B3GALT4, B4GALT6, ST3GAL1, ST3GAL2, ST8SIA4, ST8SIA6

Genes annotated directly: involved in, IBA (4):
- ST6GALNAC3 (ST6 N-acetylgalactosaminide alpha-2,6-sialyltransferase 3)
- ST6GALNAC4 (ST6 N-acetylgalactosaminide alpha-2,6-sialyltransferase 4)
- ST6GALNAC5 (ST6 N-acetylgalactosaminide alpha-2,6-sialyltransferase 5)
- ST6GALNAC6 (ST6 N-acetylgalactosaminide alpha-2,6-sialyltransferase 6)

GO term: ganglioside biosynthetic process
The chemical reactions and pathways resulting in the formation of gangliosides that begins with the synthesis of a tetrasaccharide core Gal-beta-1,3-GalNAc-beta-1,4-Gal-beta-1,4-Glc-ceramide. This core can be further elongated with the sequential addition of various carbohydrate units including the addition of one or more sialic acid residues.
Identifier: GO:0001574
Synonyms: ganglio-series glycosphingolipid biosynthesis; ganglioside anabolism; ganglioside biosynthesis; ganglioside formation; ganglioside synthesis
Parent terms: is a ganglioside metabolic process; is a glycosphingolipid biosynthetic process; is a ceramide biosynthetic process
